Organism: Homo sapiens
Source: miEAA, NPInter mature

microRNAs (1):
- hsa-miR-106a-3p

microRNA set: CTD-2319I12.1
